# larval ventral nerve cord commissure

Organism: Drosophila melanogaster
Source: Alliance of Genome Resources curated wild-type expression

Commissure of the ventral nerve cord at late embryonic or larval stages. There are two main commissures per segment, anterior and posterior, but the posterior commissure is not present in A9 (Landgraf et al., 2003; Birkholz et al., 2015). In some segments, at some stages these can be further divided into multiple components along the dorsal-ventral axis (Truman et al., 2004; Birkholz et al., 2015; Hartenstein et al., 2018).

Genes expressed here (20):
- alphaTub67C (alpha-Tubulin at 67C): (embryonic stage 13, protein expression) PMID:1426627
- alphaTub84D (alpha-Tubulin at 84D): (embryonic stage 13, immunohistochemistry) PMID:1426627
- Apc (APC-like): (embryonic stage 15, immunohistochemistry) PMID:8990193; (embryonic stage 16, immunohistochemistry) PMID:8990193; 2 more
- Appl (beta amyloid protein precursor-like): (embryonic stage, protein expression) PMID:2125311
- arm (armadillo): (embryonic stage 15, immunohistochemistry) PMID:9635189
- comm (commissureless): (embryonic stage, immunohistochemistry) PMID:8785048
- drl (derailed): (third instar larval stage, immunohistochemistry) PMID:17652353
- ena (enabled): (embryonic stage 15, immunohistochemistry) PMID:7535279; (embryonic stage 16, immunohistochemistry) PMID:7535279
- Eph (Eph receptor tyrosine kinase): (embryonic stage 16, immunohistochemistry) PMID:10356296
- fra (frazzled): (embryonic stage 16, immunohistochemistry) PMID:8861904; (embryonic stage 15, immunohistochemistry) PMID:8861904; 3 more
- l(2)gl (lethal (2) giant larvae): (embryonic stage, protein expression) PMID:12222562
- Lac (Lachesin): (embryonic stage 15, in situ reporter) PMID:16682215
- Nrt (Neurotactin): (embryonic stage 16, immunohistochemistry) PMID:2120047
- nSyb (neuronal Synaptobrevin): (embryonic stage, immunohistochemistry) PMID:9482790
- Ptp10D (Protein tyrosine phosphatase 10D): (embryonic stage 15, immunohistochemistry) PMID:1657401; (embryonic stage 13, immunohistochemistry) PMID:1657401; 1 more
- Rnp4F (RNA-binding protein 4F): (embryonic stage 16, RNA in situ) PMID:8983176; (embryonic stage 15, RNA in situ) PMID:8983176; 1 more
- scrib (scribble): (embryonic stage 17, western) PMID:11578873; (embryonic stage 16, western) PMID:11578873
- sNPF (short neuropeptide F precursor): (embryonic stage 14, immunohistochemistry) PMID:15385546
- Ten-a (Tenascin accessory): (embryonic stage 16, immunohistochemistry) PMID:12175511; (embryonic stage 14, immunohistochemistry) PMID:12175511; 3 more
- Unc-76 (Uncoordinated 76): (embryonic stage 14, immunohistochemistry) PMID:12925768

Identifier: FBbt:00001104
Parent terms: is a neuron projection bundle of larval ventral nerve cord; is a ventral nerve cord commissure; part of larval ventral nerve cord
